# TG(20:1(11Z)/20:5(5Z,8Z,11Z,14Z,17Z)/18:2(9Z,12Z))

Organism: Homo sapiens
Source: Harmonizome dataset HMDB Metabolites of Enzymes
Set type: metabolite
Association: protein-metabolite associations by manual literature curation
Measurement: association by literature curation

Genes (34):
- APOA1 (apolipoprotein A1)
- APOA4 (apolipoprotein A4)
- APOA5 (apolipoprotein A5)
- APOB (apolipoprotein B)
- APOC3 (apolipoprotein C3)
- APOE (apolipoprotein E)
- CD36 (CD36 molecule (CD36 blood group))
- CEL (carboxyl ester lipase)
- CES1 (carboxylesterase 1)
- CETP (cholesteryl ester transfer protein)
- CPT1A (carnitine palmitoyltransferase 1A)
- CPT1B (carnitine palmitoyltransferase 1B)
- CPT2 (carnitine palmitoyltransferase 2)
- DGAT1 (diacylglycerol O-acyltransferase 1)
- DGAT2 (diacylglycerol O-acyltransferase 2)
- LIPA (lipase A, lysosomal acid type)
- LIPC (lipase C, hepatic type)
- LIPE (lipase E, hormone sensitive type)
- LIPF (lipase F, gastric type)
- LIPG (lipase G, endothelial type)
- LPL (lipoprotein lipase)
- MGLL (monoglyceride lipase)
- MOGAT1 (monoacylglycerol O-acyltransferase 1)
- MOGAT2 (monoacylglycerol O-acyltransferase 2)
- MOGAT3 (monoacylglycerol O-acyltransferase 3)
- MTTP (microsomal triglyceride transfer protein)
- P4HB (prolyl 4-hydroxylase subunit beta)
- PLB1 (phospholipase B1)
- PNLIP (pancreatic lipase)
- PNLIPRP1 (pancreatic lipase related protein 1)
- PNLIPRP2 (pancreatic lipase related protein 2 (gene/pseudogene))
- PNPLA3 (patatin like domain 3, 1-acylglycerol-3-phosphate O-acyltransferase)
- PNPLA4 (patatin like domain 4, phospholipase and triacylglycerol lipase)
- SLC27A1 (solute carrier family 27 member 1)

Link: http://www.hmdb.ca/metabolites/HMDB50798
